# ZNF671 (zinc finger protein 671)

Organism: Homo sapiens
Source: ChEA3 tissue library, muscle
Content: genes co-expressed with the factor in samples of this tissue

Co-expressed genes (300):
FSD2, CIPC, PRKCQ, FBXO40, PAIP2B, CEP85, ZNF41, COQ7, EPM2A, LMOD2, KBTBD12, ZFYVE9, TXLNB, SATB1, CPEB3, VWA8, CUL4A, PPP2R3A, LRRC2, FAN1, ASB14, FAM185A, NEU3, TSPYL1, PCBD2,
NDUFS1, CCDC43, SGCG, RPL3L, CACNA1S, VSIG10, ASB11, ACSS2, MYOT, SLC49A4, SESN1, MYPN, GPD1L, PPP1R3C, BOLL, PYGM, ZYG11B, RNF144B, USP13, ZXDA, KLHL31, CLPX, FEM1A, DGLUCY, MYOM2,
LMOD3, C1orf21, COQ8A, LRRC39, PTPN3, PFKFB1, AMPD1, RRAGD, MYOZ1, FBXO34, FBXO3, ASB8, ATP1A2, WI2-1896O14.1, PLCL2, AQP4, TAPT1, ZNF25, TMLHE, ALDH1L1, MTMR10, ACOX1, KIF13A, MYBPC1, DIS3L,
CAMK2A, PPM1A, KLHL33, CASQ1, FHIP1A, ZNF181, RAF1, DCAF8, CLCN4, APOBEC2, PLA2G4C, PPP1R3A, PGM1, ZBTB44, TARS3, RMND5A, TBX15, RGS9BP, C10orf71, PKIA, HJV, ANO5, KIAA0408, HSDL2, TRDN,
CACNA2D3, ART3, RNF34, MLYCD, CLIC5, TMCC1, NR3C2, AUH, NRAP, NT5C1A, VEZF1, DAPK2, NMNAT3, NOP9, ZFP3, MRPS30, ZNF366, PLCL1, PPP3CC, SOS2, RNF146, CUL5, SMARCA2, SFMBT1, CRY2,
ART1, PPARA, SYNJ2BP, NAA30, UBE2G1, ABCB4, TBC1D4, ADHFE1, AKAP1, ASB15, LDAF1, NXPE3, ANKRD40, SLC25A12, MIEF2, ANK1, SLC7A2, MPP7, NR1D2, SLC36A2, FYCO1, SVIL, KCNJ11, ZNF658, MIA2,
KPNA4, MAPK12, DTNA, HSPA2, TMEM38A, ADRB2, FAF1, PRKAR2A, RPP14, ADCY2, FBXL17, CLCN1, TPM3, PEBP4, USP25, ANKRD23, UBE2D4, TADA2B, PARVB, SMCO1, SAR1B, OGDH, DCAF6, PFKM, ENAM,
SIRT5, RORC, GTF2IRD2B, CPT1B, KCNS3, UBR3, RPUSD4, CAND2, THRB, CHCHD3, C22orf39, ACAT1, ALKBH5, FXR1, LRRC30, IL17D, C2orf68, SUOX, HOMER2, ETFDH, MYLIP, KAT2B, CNBP, MTUS1, PDE4DIP,
DCAF11, CD38, TRAPPC9, TMOD4, SRRD, ANKRD39, PATJ, EXOC6, CAMK2G, SETD3, DEPTOR, NNT, PHKG1, TCAP, NOS1, TENT5C, MTMR3, PRKN, KCNA7, KLHL27, COX10, JPH1, KAT14, AC013461.1, MLH1,
FAM220A, SLC20A2, KANSL3, GUCD1, MYOZ3, TCEA3, LGALSL, SLC25A4, USP38, RCOR3, BCL2, TRAK1, PHTF2, CAB39, CLTCL1, PCMTD1, ITGB6, MCCC1, ZNF839, KIF1C, SRL, CLASP2, REV1, PLCD4, CEP68,
NUDCD3, EEPD1, NEURL1, MAPDA, DUSP29, RHOBTB1, DPP8, KIF1B, GHR, GPR157, DUSP3, MYADML2, ADSS1, WDR37, URGCP, CNST, WWP1, HECTD1, GIN1, DCUN1D2, ALDH5A1, PYGO1, ENO3, YIPF7, PRKAA2,
ZNF438, STAT5B, APPL1, IDH2, ALDH6A1, BTBD1, FHL1, PLPP7, SYNPO, MYOM1, THAP9, NEK10, GPBP1L1, OTUD7B, VDAC3, LONRF2, ESR1, PPM1B, SIX4, SDHA, CNNM4, STAU2, SLC47A1, ACOT8, B3GALNT2
